# TG(18:1(9Z)/22:5(4Z,7Z,10Z,13Z,16Z)/22:2(13Z,16Z))

Organism: Homo sapiens
Source: Harmonizome dataset HMDB Metabolites of Enzymes
Set type: metabolite
Association: protein-metabolite associations by manual literature curation
Measurement: association by literature curation

Genes (34):
- PNPLA3 (patatin like domain 3, 1-acylglycerol-3-phosphate O-acyltransferase)
- LIPC (lipase C, hepatic type)
- MTTP (microsomal triglyceride transfer protein)
- APOA5 (apolipoprotein A5)
- PNLIP (pancreatic lipase)
- LIPF (lipase F, gastric type)
- CPT2 (carnitine palmitoyltransferase 2)
- APOE (apolipoprotein E)
- APOC3 (apolipoprotein C3)
- PNLIPRP1 (pancreatic lipase related protein 1)
- MOGAT2 (monoacylglycerol O-acyltransferase 2)
- MOGAT1 (monoacylglycerol O-acyltransferase 1)
- DGAT1 (diacylglycerol O-acyltransferase 1)
- APOA1 (apolipoprotein A1)
- MGLL (monoglyceride lipase)
- LIPE (lipase E, hormone sensitive type)
- CEL (carboxyl ester lipase)
- LIPG (lipase G, endothelial type)
- MOGAT3 (monoacylglycerol O-acyltransferase 3)
- APOB (apolipoprotein B)
- PNLIPRP2 (pancreatic lipase related protein 2 (gene/pseudogene))
- LPL (lipoprotein lipase)
- CD36 (CD36 molecule (CD36 blood group))
- CES1 (carboxylesterase 1)
- P4HB (prolyl 4-hydroxylase subunit beta)
- SLC27A1 (solute carrier family 27 member 1)
- CPT1B (carnitine palmitoyltransferase 1B)
- PNPLA4 (patatin like domain 4, phospholipase and triacylglycerol lipase)
- APOA4 (apolipoprotein A4)
- CETP (cholesteryl ester transfer protein)
- CPT1A (carnitine palmitoyltransferase 1A)
- PLB1 (phospholipase B1)
- LIPA (lipase A, lysosomal acid type)
- DGAT2 (diacylglycerol O-acyltransferase 2)

Link: http://www.hmdb.ca/metabolites/HMDB50151
